Organism: Homo sapiens
Source: CellMarker 2.0
Tissue: Kidney
Condition: Renal Clear Cell Carcinoma

Marker genes (4):
- FCGR3A (Fc gamma receptor IIIa): reported as CD16; experiment (PMID 34019793)
- CD14 (CD14 molecule): experiment (PMID 34019793)
- S100A8 (S100 calcium binding protein A8): experiment (PMID 34019793)
- S100A9 (S100 calcium binding protein A9): experiment (PMID 34019793)

Cell type: Monocyte, Kidney, Renal Clear Cell Carcinoma
Cell Ontology: CL:0000576
Papers: Single-cell protein activity analysis identifies recurrence-associated renal tumor macrophages. Cell 2021 (PMID 34019793)
